Set: positive regulation of dendrite development
Species: Homo sapiens
Database: Harmonizome dataset GO Biological Process Annotations 2023
Description: Any process that activates or increases the frequency, rate or extent of dendrite development. (Gene Ontology, GO_1900006)
Link: http://amigo.geneontology.org/amigo/term/GO_1900006
Set type: biological process
Association: gene-biological process associations from curated gene annotations
Measurement: association by literature curation

Genes (11):
ALK, BMP5, BMP7, COBL, DAB2IP, KHDC3L, LRP8, PACSIN1, PTN, VLDLR, ZDHHC15
